# male germline proliferation variant

Organism: Caenorhabditis elegans
Source: WormBase phenotype annotations

Nuclear divisions in the germ line of male animals are either expanded are reduced compared to control.

Genes whose perturbation gives this phenotype (13):
- atx-2 (Ataxin-2 homolog;Sm domain-containing protein): (RNAi) WBPaper00024364
- ceh-22 (Homeobox domain-containing protein;Homeobox protein ceh-22): (allele) WBPaper00006440
- D2045.5 (non-specific serine/threonine protein kinase): (RNAi) WBPaper00024364
- daf-9 (3-ketosteroid oxygenase;Cytochrome P450): (allele) WBPaper00005086
- F46A9.15: (allele) WBPaper00054824
- gon-14 (HAT C-terminal dimerization domain-containing protein): (allele) WBPaper00006440
- gon-15: (allele) WBPaper00006440
- gon-16: (allele) WBPaper00006440
- hlh-2 (Helix-loop-helix protein hlh-2): (allele) WBPaper00033102
- meg-1 (Protein meg-1): (allele) WBPaper00031440
- prom-1 (FBXO47 ARM repeats region domain-containing protein): (allele) WBPaper00054824
- skr-2 (Skp1-related protein): (allele) WBPaper00054824
- sys-1 (Beta-catenin homolog sys-1): (allele) WBPaper00006440

Identifier: WBPhenotype:0000893
Parent terms: is a germline proliferation variant
